Organism: Homo sapiens
Source: DSigDB
Evidence: PubChem bioassay activity

Targets (1):
- NFE2L2 (NFE2 like bZIP transcription factor 2): Potency 12.5893 uM

Compound: 7-(benzyloxy)-2H-chromen-2-one
